Organism: Homo sapiens
Source: MSigDB 2026.2.Hs, Human Phenotype Ontology

Members (95):
ADA2, AK2, AP1S3, ARPC1B, ARPC5, C1QB, C2orf69, C4A, CARD10, CASR, CCN6, CCR1, CD244, CIITA, COPA, CPA1, CTLA4, CTRC, DCLRE1C, DEF6, ELF4, ERAP1, FAS, HLA-B, HLA-DPA1,
HLA-DPB1, HLA-DRB1, HMOX1, IFNGR1, IL10, IL12A, IL12A-AS1, IL12B, IL1RN, IL23R, IL36RN, IL37, IL6, IL6R, IL6ST, IRF4, ITGB2, ITK, KLRC4, LACC1, LMNA, LYN, MAN2B2, MEFV, MIF,
MLX, MVK, NAXD, NCF4, NFKBIL1, NLRC4, NLRP1, NLRP12, NLRP3, OAS2, OTULIN, P4HA2, PLCG1, PLD4, POMP, PRKCD, PRSS1, PRSS2, PRTN3, PSMB8, PSMB9, PSTPIP1, PTPN22, PTPN6, RAG1,
RAG2, RFC4, RNF31, SH2D1A, SLC22A4, STAT4, STING1, SYK, TBK1, TICAM1, TLR3, TLR4, TNFRSF1A, TRAF3, TRPV6, UBA1, UBAC2, UNC93B1, XIAP, ZNFX1

Gene list: HP_ABNORMAL_CIRCULATING_C_REACTIVE_PROTEIN_CONCENTRATION
Abnormal circulating C-reactive protein concentration. Any deviation from the normal concentration of C-reactive protein in the blood circulation. []
Exact source: HP:0032436
